Organism: Mus musculus
Source: TISSUES (Jensen lab), knowledge channel; confidence from 1 to 5
Aspect: BrendaTissueOBO

Genes annotated directly: confidence 4, UniProtKB-RC (144):
Katnbl1, Mtpn, Gfi1b, Aatk, Snapin, Lgals3bp, Tomm22, Rps5, Rnf180, Rpl41, Rnf185, Dut, Tuba1b, Prune2, Insig2, Ssrp1, Kmt5b, Emb, Hdhd2, Morf4l2, Tmem50b, Rpl32, Pttg1ip, Fbxl5, Slc66a2,
Actb, Pld4, Rnf34, Idh3a, Vps26a, Acer3, Hoxc6, Ywhab, Stom, Rps16, Gtf2e2, Ltap1, Serinc3, Jagn1, Ints11, Tmem123, Oser1, Nfam1, Ypel3, Itga5, Tnfsf11, Keap1, Sdcbp, Ncbp3, Rnf4,
Tmx1, Prkx, Arpc5, Psma2, Paip2, Spg21, Sfpq, Nde1, Lpl, Glmp, Prdx1, Pih1d1, Yars1, Myd88, Msmo1, Vasp, Nufip2, Naca, Agpat5, Cdip1, Dctn5, Ube2i, Golga7, Ubash3b, Jpt1,
Cpq, Tifa, Gpi1, Azi2, Marcksl1, Pdia4, Tcf25, Hsd17b12, Cct5, Dipk1a, Ndufv2, Uba2, Eif3l, Mydgf, Khdrbs1, Pfkp, Ran, Psd4, Tmem176a, Nup50, Atad1, Gpx1, Npc2, Dlg1, Bzw1,
Psmb8, Atosb, Scarf1, Lmbrd1, Tpt1, Tmem33, Tubgcp5, Bcl10, Slc25a3, Tor3a, Aida, Rpa1, Irak2, Gtpbp1, Tkt, Atad3a, Dlst, Rpe, Ly6i, Asf1b, Gaa, Eif1ad, Celf2, Rnf170, Chil3,
Slc35f6, Sf3b2, Arid5a, Eef2, Uhrf1, Rab5a, Rab2a, Igfbp4, Sox15, Ctps2, Marchf1, Cct4, Paqr4, Sumo3, H2az1, Il4i1, Rab32, Tmed10, Cytip

Term: bone marrow
The soft, fatty, vascular tissue that fills most bone cavities and is the source of red blood cells and many white blood cells.
Identifier: BTO:0000141
Parent terms: part of skeletal system
